Organism: Homo sapiens
Source: miEAA, NPInter precursor

microRNAs (3):
- hsa-mir-206
- hsa-mir-448
- hsa-mir-6838

microRNA set: RPP14
